Organism: Drosophila melanogaster
Source: Gene Ontology annotations
Aspect: biological process
Evidence codes: IMP mutant phenotype

Genes annotated directly (1):
- Vdup1 (Vitamin D[[3]] up-regulated protein 1): involved in, IMP PMID:29897613

GO term: negative regulation of removal of superoxide radicals
Any process that stops, prevents or reduces the frequency, rate or extent of removal of superoxide radicals.
Identifier: GO:1904832
Synonyms: down regulation of cellular detoxification of superoxide radicals; down regulation of removal of O2-; down regulation of removal of oxygen free radicals; down regulation of removal of superoxide radicals; down-regulation of cellular detoxification of superoxide radicals; down-regulation of removal of O2-
Parent terms: is a negative regulation of cellular response to oxidative stress; is a negative regulation of response to reactive oxygen species; is a regulation of removal of superoxide radicals; is a negative regulation of reactive oxygen species metabolic process
Regulates: negatively regulates removal of superoxide radicals
